Progressive microcephaly
Homo sapiens, DisGeNET, all sources

UMLS: C1850456
Class: Finding

Score 0.3 or more (1):
TRAPPC4

Score 0.1 to 0.3 (66):
ACO2 AMPD2 ASNS ATP6V1A ATP6V1E1 CDC42 CSTB FOXG1 MECP2 PPT1 QARS1 RPL10 SCN8A SLC1A4 SLC2A1 SOX4 SPTAN1 CDKL5 VARS1 RNF113A NUP214 CDC45 CASK DPM2 ZNHIT3
SNAP29 EFTUD2 PLAA COG1 MED17 RNASEH2A ARFGEF2 STAMBP CLP1 TREX1 PNKP IQSEC2 SLC39A14 ATP6V0A2 CYFIP2 PCLO PYCR2 EXOSC3 SEPSECS PCDH12 PTRH2 WWOX PNPO VPS53 CCDC88A
RARS2 ZSWIM6 SLC25A19 ALG12 SLC25A22 TSEN2 RNASEH2C POMK COG8 MFSD2A COG7 TOE1 TSEN15 TRAPPC6B BRAT1 TSEN54
